Organism: Homo sapiens
Source: Harmonizome dataset DisGeNET Gene-Disease Associations
Set type: disease
Association: gene-disease associations curated from genetic association studies
Measurement: genetic association by data aggregation from genome-wide association and other genetic association studies

Genes (12):
HGD, CHIT1, TNFSF11, TNMD, TNFRSF11B, ELANE, DKK1, ARL13B, APCS, SH2D1A, CYLD, COMP

Gene set: Alkaptonuria
An amino acid metabolic disorder that involves phenylalanine and tyrosine metabolism with the accumulation of homogentisic acid, a toxic tyrosine byproduct. (Human Disease Ontology, DOID_9270)
Link: https://www.disgenet.org/browser/0/1/0/C0002066
